GO term: manganese ion transmembrane transport
Species: Mus musculus
Database: Gene Ontology annotations
Description: A process in which a manganese ion is transported from one side of a membrane to the other by means of some agent such as a transporter or pore.
Identifier: GO:0071421
Synonyms: manganese ion membrane transport; transmembrane manganese transport
Parent terms: is a manganese ion transport; is a monoatomic cation transmembrane transport
Child terms with annotated genes: manganese ion export across plasma membrane (1); mitochondrial manganese ion transmembrane transport (1)
Aspect: biological process
Evidence codes: IBA biological aspect of ancestor; IDA direct assay; IEA electronic annotation; IMP mutant phenotype; ISO sequence orthology

Genes annotated directly (5):
- Hrh1 (histamine receptor H1): acts upstream of or within, ISO PMID:10998353
- Ryr2 (ryanodine receptor 2, cardiac): involved in, ISO; IEA
- Slc39a14 (solute carrier family 39 (zinc transporter), member 14): involved in, IDA PMID:18270315; IDA PMID:21653899; IEA; ISO
- Slc39a8 (solute carrier family 39 (metal ion transporter), member 8): involved in, IDA PMID:16638970; IMP PMID:28481222; ISO; IEA
- Tmem165 (transmembrane protein 165): involved in, IBA

Genes annotated directly: involved in, IEA (6):
Atp2c1 Atp2c2 Mmgt2 Slc11a1 Slc11a2 Trpm2

Further genes annotated to more specific terms (1):
Slc30a10
